Organism: Homo sapiens
Source: DisGeNET, all sources
Class: Congenital Abnormality

Score 0.1 to 0.3 (23):
NOTCH3, FKTN, LFNG, PAX3, SC5D, WNT7A, LARGE1, KIAA0586, POMT1, DLL3, GMPPB, POMT2, TMEM216, POMGNT1, ZSWIM6, FKRP, CSPP1, CEP290, VANGL1, HES7, RIPPLY2, MESP2, B3GALNT2

Score below 0.1, mostly text-mined (10):
- ASIP (agouti signaling protein)
- ASPA (aspartoacylase)
- C3 (complement C3)
- CSF2 (colony stimulating factor 2)
- MNX1 (motor neuron and pancreas homeobox 1)
- LAMC2 (laminin subunit gamma 2)
- ATG5 (autophagy related 5)
- A1CF (APOBEC1 complementation factor)
- ROPN1L (rhophilin associated tail protein 1 like)
- ASPM (assembly factor for spindle microtubules)

Disease: Congenital meningocele
UMLS: C1261470
